# 3-hydroxybutyrate dehydrogenase activity

Organism: Drosophila melanogaster
Source: Gene Ontology annotations
Aspect: molecular function
Evidence codes: ISS sequence or structural similarity

Catalysis of the reaction: (R)-3-hydroxybutanoate + NAD+ = acetoacetate + H+ + NADH.

Genes annotated directly (1):
- CG8888 (uncharacterized protein): enables, ISS

Identifier: GO:0003858
Parent terms: is a oxidoreductase activity, acting on the CH-OH group of donors, NAD or NADP as acceptor
